Disease: gastrointestinal stromal tumor
Species: Xenopus tropicalis
Database: Alliance of Genome Resources disease annotations
Description: All tumors in the GASTROINTESTINAL TRACT arising from mesenchymal cells (MESODERM) except those of smooth muscle cells (LEIOMYOMA) or Schwann cells (SCHWANNOMA).
Identifier: DOID:9253
Synonyms: GANT; gastrointestinal stromal neoplasm; gastrointestinal stromal neoplasms; Gastrointestinal Stromal Sarcoma; gastrointestinal stromal tumors; gastrointestinal stromal tumour
Parent terms: is a gastrointestinal system cancer; is a Connective Tissue Neoplasms; is a Gastrointestinal Neoplasms
Child terms with annotated genes: Carney-Stratakis syndrome (3)
Evidence codes: IEA electronic annotation

Associated genes (13):
- bag6 (BAG cochaperone 6): marker via orthology, IEA based on BAG6 (Hsa)
- braf (B-Raf proto-oncogene, serine/threonine kinase): implicated via orthology, IEA based on Braf (Mmu)
- csf1r (colony stimulating factor 1 receptor): implicated via orthology, IEA based on CSF1R (Hsa)
- kit (KIT proto-oncogene receptor tyrosine kinase): implicated via orthology, IEA based on KIT (Hsa); IEA based on KIT (Hsa), Kit (Mmu)
- nf2 (NF2, moesin-ezrin-radixin like (MERLIN) tumor suppressor): implicated via orthology, IEA based on NF2 (Hsa)
- sdha (succinate dehydrogenase complex subunit A, flavoprotein (Fp)): implicated via orthology, IEA based on SDH1 (Sce)
- sdhb (succinate dehydrogenase complex subunit B, iron sulfur (Ip)): implicated via orthology, IEA based on SDHB (Hsa)
- sdhc (succinate dehydrogenase complex subunit C): implicated via orthology, IEA based on SDHC (Hsa)
- setd2 (SET domain containing 2): implicated via orthology, IEA based on SETD2 (Hsa)
- shh (sonic hedgehog): marker via orthology, IEA based on SHH (Hsa)
- slco1b3 (solute carrier organic anion transporter family member 1B3): implicated via orthology, IEA based on SLCO1B3 (Hsa)
- stim1 (stromal interaction molecule 1): implicated via orthology, IEA based on STIM1 (Hsa)
- tert (telomerase reverse transcriptase): implicated via orthology, IEA based on TERT (Hsa)

Further genes annotated to more specific terms (1):
sdhd
